Structure: main olfactory bulb (part 8 of 8)
Species: Mus musculus
Database: Alliance of Genome Resources curated wild-type expression
Identifier: EMAPA:32809
Parent terms: part of olfactory lobe
Child terms with annotated genes: nucleus of lateral olfactory tract (15); main olfactory bulb subependymal zone (12); taenia tecta (13); main olfactory bulb layer (474)
Aspect: anatomical structure

Genes expressed here, continued:
- Supt5: (TS27, RNA in situ) PMID:15618518
- Supt6: (TS27, RNA in situ) PMID:16033648
- Supt7l: (TS27, RNA in situ) PMID:16033648
- Suv39h1: (TS28, RNA in situ) PMID:16602821; (TS22, RNA in situ) PMID:14681479; 1 more
- Sv2a: (TS24, immunohistochemistry) PMID:23937191; (TS26, immunohistochemistry) PMID:23937191; 4 more
- Sv2b: (TS22, RNA in situ) PMID:14681479; (TS28, western) PMID:23937191; 1 more
- Sv2c (synaptic vesicle glycoprotein 2c): (TS28, western) PMID:23937191
- Svop: (TS22, RNA in situ) PMID:14681479
- Syn2: (TS23, RNA in situ) PMID:16602821; (TS28, RNA in situ) PMID:16602821
- Syncrip: (TS22, RNA in situ) PMID:14681479; (TS27, RNA in situ) PMID:16033648
- Syne1: (TS22, RNA in situ) PMID:14681479
- Syne2: (TS22, RNA in situ) PMID:14681479
- Syngr3: (TS28, RNA in situ) PMID:16602821; (TS23, RNA in situ) PMID:16602821
- Synj1: (TS22, RNA in situ) PMID:14681479
- Syp: (TS23, RNA in situ) PMID:16602821; (TS28, RNA in situ) PMID:16602821; 5 more
- Syt1 (synaptotagmin I): (TS22, RNA in situ) PMID:14681479
- Syt11: (TS22, RNA in situ) PMID:14681479
- Syt13: (TS22, RNA in situ) PMID:14681479
- Syt2: (TS22, RNA in situ) PMID:14681479
- Syt3: (TS22, RNA in situ) PMID:14681479
- Syt4: (TS22, RNA in situ) PMID:14681479
- Syt5: (TS22, RNA in situ) PMID:14681479
- Syt6 (synaptotagmin VI): (TS22, RNA in situ) PMID:14681479; (TS22, RNA in situ) PMID:17953485
- Syt7 (synaptotagmin VII): (TS22, RNA in situ) PMID:14681479
- Tab2: (TS22, RNA in situ) PMID:14681479
- Tac1: (TS22, RNA in situ) PMID:17953485; (TS22, RNA in situ) PMID:14681479
- Tac2: (TS28, RT-PCR); (TS28, RNA in situ) PMID:16602821
- Tacr3: (TS28, RT-PCR)
- Taf1: (TS27, RNA in situ) PMID:15618518
- Taf15: (TS27, RNA in situ) PMID:16033648
- Taf1d (TATA-box binding protein associated factor, RNA polymerase I, D): (TS22, RNA in situ) PMID:14681479
- Taf3: (TS22, RNA in situ) PMID:14681479
- Taf9: (TS23, RNA in situ) PMID:21194568
- Tafa1: (TS28, knock-in reporter) PMID:32123192; (TS28, western) PMID:32123192; 1 more
- Tagln3: (TS23, RNA in situ) PMID:16602821; (TS24, RNA in situ) PMID:32857879; 1 more
- Taldo1: (TS22, RNA in situ) PMID:14681479
- Tango2: (TS28, RT-PCR) PMID:14614146
- Tank: (TS28, RT-PCR)
- Tap1 (transporter 1, ATP-binding cassette, sub-family B (MDR/TAP)): (TS22, RNA in situ) PMID:14681479
- Tarbp2: (TS27, RNA in situ) PMID:16033648
- Tardbp: (TS27, RNA in situ) PMID:16033648; (TS21, RNA in situ) PMID:21194568
- Tars1: (TS22, RNA in situ) PMID:14681479
- Tars3: (TS22, RNA in situ) PMID:14681479
- Tbata (thymus, brain and testes associated): (TS23, RNA in situ) PMID:16602821; (TS28, RNA in situ) PMID:16602821
- Tbc1d17: (TS23, RNA in situ) PMID:16602821; (TS28, RNA in situ) PMID:16602821
- Tbk1: (TS22, RNA in situ) PMID:14681479
- Tbr1: (TS21, RNA in situ) PMID:38056728; (TS22, immunohistochemistry) PMID:32857879; 6 more
- Tbx1: (TS28, RT-PCR) PMID:14614146
- Tbx21: (TS24, RNA in situ) PMID:12128215
- Tbx3: (TS28, RNA in situ) PMID:16602821; (TS23, RNA in situ) PMID:16602821
- Tbx4: (TS27, RNA in situ) PMID:15618518
- Tbxa2r: (TS28, RT-PCR)
- Tcea1: (TS27, RNA in situ) PMID:15618518
- Tceanc2: (TS23, RNA in situ) PMID:16602821; (TS28, RNA in situ) PMID:16602821
- Tcf12 (transcription factor 12): (TS27, RNA in situ) PMID:15018808; (TS22, RNA in situ) PMID:14681479
- Tcf4: (TS22, RNA in situ) PMID:14681479
- Tcf7l1: (TS22, RNA in situ) PMID:14681479
- Tcf7l2: (TS22, RNA in situ) PMID:17953485; (TS22, RNA in situ) PMID:14681479; 1 more
- Tctn2: (TS23, RNA in situ) PMID:16602821; (TS28, RNA in situ) PMID:16602821
- Tdp2: (TS23, RNA in situ) PMID:21194568
- Tdrd12: (TS27, RNA in situ) PMID:16033648
- Tdrd7: (TS27, RNA in situ) PMID:16033648
- Tdrkh: (TS27, RNA in situ) PMID:16033648
- Tec: (TS23, RNA in situ) PMID:16602821; (TS28, RNA in situ) PMID:16602821
- Tecpr1: (TS22, RNA in situ) PMID:17953485
- Tecr: (TS22, RNA in situ) PMID:14681479
- Tek: (TS28, RNA in situ) PMID:16602821
- Tenm1: (TS22, RNA in situ) PMID:21651764; (TS22, RNA in situ) PMID:14681479; 1 more
- Tenm2: (TS22, RNA in situ) PMID:14681479; (TS22, RNA in situ) PMID:17953485; 1 more
- Tenm3 (teneurin transmembrane protein 3): (TS22, RNA in situ) PMID:14681479; (TS23, RNA in situ) PMID:16919471
- Tenm4: (TS26, RNA in situ) PMID:16919471; (TS23, RNA in situ) PMID:16919471
- Tesk2: (TS22, RNA in situ) PMID:14681479
- Tet1: (TS28, RT-PCR) PMID:20639862
- Tet2: (TS28, RT-PCR) PMID:20639862
- Tet3: (TS28, RT-PCR) PMID:20639862
- Tfap2e: (TS25, RNA in situ) PMID:14572467; (TS21, RNA in situ) PMID:14572467; 5 more
- Tfb2m (transcription factor B2, mitochondrial): (TS28, RT-PCR)
- Tfdp1: (TS27, RNA in situ) PMID:15618518
- Tfip11: (TS27, RNA in situ) PMID:16033648
- Tfpi: (TS23, RNA in situ) PMID:16602821; (TS28, RNA in situ) PMID:16602821
- Tgds: (TS22, RNA in situ) PMID:14681479
- Tgfa: (TS28, RT-PCR); (TS22, RNA in situ) PMID:34321999
- Tgfb2: (TS23, RNA in situ) PMID:16602821; (TS28, RNA in situ) PMID:16602821
- Tgfb3: (TS22, RNA in situ) PMID:1723948; (TS23, RNA in situ) PMID:1723948
- Tgfbi: (TS28, RNA in situ) PMID:16602821
- Tgfbr1: (TS28, RT-PCR)
- Tgif2: (TS22, RNA in situ) PMID:14681479
- Tgm2: (TS26, RT-PCR) PMID:15857675; (TS28, RT-PCR) PMID:15857675
- Tgm3: (TS22, RNA in situ) PMID:14681479
- Tgs1: (TS27, RNA in situ) PMID:16033648
- Th: (TS27, immunohistochemistry) PMID:7590232; (TS27, immunohistochemistry) PMID:9247261; 5 more
- Thap6: (TS23, RNA in situ) PMID:16602821; (TS28, RNA in situ) PMID:16602821
- Thbs1: (TS27, RNA in situ) PMID:8400410
- Thbs2: (TS22, RNA in situ) PMID:34321999
- Thbs3: (TS24, RNA in situ) PMID:8288588; (TS22, RNA in situ) PMID:8288588
- Thbs4: (TS28, RT-PCR)
- Thnsl1: (TS28, RNA in situ) PMID:16602821
- Thoc2l: (TS28, RNA in situ) PMID:16602821; (TS23, RNA in situ) PMID:16602821
- Thra: (TS22, RNA in situ) PMID:14681479
- Thrsp: (TS28, RNA in situ) PMID:16602821; (TS23, RNA in situ) PMID:16602821
- Thsd7a: (TS23, RNA in situ) PMID:16602821; (TS28, RNA in situ) PMID:16602821
- Thtpa (thiamine triphosphatase): (TS22, RNA in situ) PMID:14681479
- Thumpd3: (TS27, RNA in situ) PMID:16033648
- Thy1: (TS22, RNA in situ) PMID:34321999
- Tia1: (TS27, RNA in situ) PMID:16033648
- Tial1: (TS27, RNA in situ) PMID:16033648
- Tiam2 (T cell lymphoma invasion and metastasis 2): (TS28, RNA in situ) PMID:11900975; (TS25, RNA in situ) PMID:11900975
- Timp2: (TS28, RT-PCR) PMID:16985004
- Tjp1: (TS28, RT-PCR); (TS28, western) PMID:8201022; 1 more
- Tkt: (TS28, RT-PCR); (TS22, RNA in situ) PMID:14681479
- Tle1: (TS22, RNA in situ) PMID:14681479
- Tle3: (TS22, RNA in situ) PMID:14681479
- Tle5: (TS22, RNA in situ) PMID:14681479
- Tlr2: (TS23, RNA in situ) PMID:16602821; (TS28, RT-PCR); 1 more
- Tlr5: (TS27, RNA in situ) PMID:16033648
- Tlx3: (TS28, RNA in situ) PMID:16602821; (TS23, RNA in situ) PMID:16602821
- Tm4sf20: (TS28, RNA in situ) PMID:16602821
- Tm7sf2: (TS22, RNA in situ) PMID:14681479
- Tm9sf4: (TS28, RNA in situ) PMID:16602821
- Tmcc1: (TS22, RNA in situ) PMID:21345367
- Tmed4: (TS23, RNA in situ) PMID:16602821; (TS28, RNA in situ) PMID:16602821
- Tmeff1: (TS22, RNA in situ) PMID:14681479
- Tmem109: (TS28, RNA in situ) PMID:16602821; (TS23, RNA in situ) PMID:16602821
- Tmem131l: (TS22, RNA in situ) PMID:14681479; (TS22, RNA in situ) PMID:17953485
- Tmem145: (TS22, RNA in situ) PMID:34321999
- Tmem176b: (TS22, RNA in situ) PMID:14681479
- Tmem26 (transmembrane protein 26): (TS28, RT-PCR) PMID:21980401
- Tmem33: (TS28, RNA in situ) PMID:16602821
- Tmem50b: (TS28, RNA in situ) PMID:18541381; (TS22, RNA in situ) PMID:14681479
- Tmem9: (TS28, RNA in situ) PMID:16602821; (TS23, RNA in situ) PMID:16602821
- Tmod2: (TS28, knock-in reporter) PMID:12799133
- Tmod3: (TS22, RNA in situ) PMID:14681479
- Tmpo: (TS22, RNA in situ) PMID:14681479; (TS28, RT-PCR)
- Tmprss2: (TS28, RT-PCR) PMID:20152175; (TS28, RT-PCR) PMID:32379417
- Tnc: (TS25, immunohistochemistry) PMID:18570250; (TS28, RNA in situ) PMID:16602821; 3 more
- Tnf: (TS28, RT-PCR)
- Tnfrsf19: (TS23, RNA in situ) PMID:12763585; (TS27, RNA in situ) PMID:12763585; 1 more
- Tnfrsf8: (TS28, RT-PCR)
- Tnfsf10: (TS23, RNA in situ) PMID:16602821; (TS28, RNA in situ) PMID:16602821
- Tnk2: (TS28, RNA in situ) PMID:16602821; (TS24, RNA in situ) PMID:16750431; 3 more
- Tnmd: (TS25, RNA in situ) PMID:11357195
- Tnni3: (TS22, RNA in situ) PMID:14681479
- Tnr: (TS22, RNA in situ) PMID:34321999
- Tnrc6a: (TS22, RNA in situ) PMID:14681479; (TS27, RNA in situ) PMID:16033648
- Tnrc6c: (TS27, RNA in situ) PMID:16033648
- Tomm70a (translocase of outer mitochondrial membrane 70A): (TS22, RNA in situ) PMID:14681479
- Top2a: (TS22, RNA in situ) PMID:14681479
- Top2b: (TS23, RNA in situ) PMID:16602821; (TS28, RNA in situ) PMID:16602821
- Tor1a: (TS27, western) PMID:16364897; (TS28, western) PMID:20015956
- Tor1b: (TS28, western) PMID:20015956
- Tor2a: (TS28, western) PMID:20015956
- Tph1: (TS28, RNA in situ) PMID:16602821
- Tph2 (tryptophan hydroxylase 2): (TS23, RNA in situ) PMID:16602821; (TS28, RNA in situ) PMID:16602821
- Tpi1 (triosephosphate isomerase 1): (TS22, RNA in situ) PMID:14681479
- Tpp1: (TS28, RNA in situ) PMID:16602821; (TS23, RNA in situ) PMID:16602821; 1 more
- Tra2a: (TS27, RNA in situ) PMID:16033648
- Tra2b: (TS27, RNA in situ) PMID:16033648
- Trac: (TS28, RT-PCR)
- Traf4: (TS28, RNA in situ) PMID:9507120; (TS22, RNA in situ) PMID:14681479
- Trappc10: (TS22, RNA in situ) PMID:14681479
- Trbv14: (TS28, RT-PCR)
- Trhr (thyrotropin releasing hormone receptor): (TS22, RNA in situ) PMID:14681479
- Trib1: (TS23, RNA in situ) PMID:16602821; (TS28, RNA in situ) PMID:16602821
- Trib2: (TS23, RNA in situ) PMID:16602821; (TS28, RNA in situ) PMID:16602821
- Trib3: (TS23, RNA in situ) PMID:16602821; (TS28, RNA in situ) PMID:16602821
- Trim13: (TS27, RNA in situ) PMID:15618518
- Trim2: (TS28, RNA in situ) PMID:16602821; (TS23, RNA in situ) PMID:16602821
- Trim21: (TS28, RNA in situ) PMID:16602821; (TS23, RNA in situ) PMID:16602821
- Trim24: (TS28, RNA in situ) PMID:10525195
- Trim25: (TS22, RNA in situ) PMID:14681479
- Trim28: (TS28, RNA in situ) PMID:16602821; (TS27, RNA in situ) PMID:15618518; 2 more
- Trim36: (TS22, RNA in situ) PMID:34321999
- Trim44: (TS28, RNA in situ) PMID:16602821
- Trim5: (TS23, RNA in situ) PMID:16602821; (TS28, RNA in situ) PMID:16602821
- Trim67: (TS28, western) PMID:29911180
- Trim9: (TS28, RNA in situ) PMID:16602821; (TS28, western) PMID:20085810; 3 more
- Trio: (TS28, RNA in situ) PMID:16943433
- Trip13: (TS22, RNA in situ) PMID:14681479
- Trmt112: (TS24, RNA in situ) PMID:22685353
- Trmt1l (tRNA methyltransferase 1 like): (TS26, knock-in reporter) PMID:17198746; (TS28, knock-in reporter) PMID:17198746
- Trmt2a: (TS28, RT-PCR) PMID:14614146
- Trmt9b: (TS23, RNA in situ) PMID:16602821; (TS28, RNA in situ) PMID:16602821
- Trnau1ap (tRNA selenocysteine 1 associated protein 1): (TS27, RNA in situ) PMID:16033648
- Trnp1: (TS28, western) PMID:23622239; (TS28, immunohistochemistry) PMID:23622239
- Trp53: (TS28, RT-PCR); (TS28, RNA in situ) PMID:16602821; 1 more
- Trp53bp2: (TS22, RNA in situ) PMID:14681479
- Trp53inp1: (TS22, RNA in situ) PMID:14681479
- Trpc4: (TS28, RT-PCR) PMID:17345099
- Trpc6: (TS28, knock-in reporter) PMID:24194600
- Trpm2: (TS22, RNA in situ) PMID:14681479
- Trps1 (transcriptional repressor GATA binding 1): (TS22, RNA in situ) PMID:21862448; (TS24, RNA in situ) PMID:21862448
- Trpv1: (TS23, RNA in situ) PMID:16602821; (TS28, RNA in situ) PMID:16602821
- Trpv3: (TS28, RNA in situ) PMID:16602821; (TS23, RNA in situ) PMID:16602821
- Trpv4: (TS28, RNA in situ) PMID:16602821; (TS23, RNA in situ) PMID:16602821
- Trpv5: (TS28, RNA in situ) PMID:16602821; (TS23, RNA in situ) PMID:16602821
- Trpv6: (TS28, RNA in situ) PMID:16602821; (TS23, RNA in situ) PMID:16602821
- Tsc1: (TS23, RNA in situ) PMID:16602821; (TS28, RNA in situ) PMID:16602821
- Tsc2: (TS23, RNA in situ) PMID:16602821; (TS28, RNA in situ) PMID:16602821
- Tsc22d1: (TS22, RNA in situ) PMID:14681479
- Tsc22d4: (TS28, RT-PCR) PMID:15895388; (TS28, RNA in situ) PMID:15895388
- Tsg101: (TS28, RT-PCR)
- Tshz1: (TS27, knock-in reporter) PMID:24487590; (TS27, RNA in situ) PMID:24487590; 1 more
- Tspan14 (tetraspanin 14): (TS28, RNA in situ) PMID:16602821
- Tspan5: (TS24, RNA in situ) PMID:11472858; (TS22, RNA in situ) PMID:11472858
- Tspan7 (tetraspanin 7): (TS28, RNA in situ) PMID:16602821; (TS23, RNA in situ) PMID:16602821
- Tspo: (TS28, RNA in situ) PMID:16602821; (TS23, RNA in situ) PMID:16602821
- Tspyl2: (TS28, immunohistochemistry) PMID:16374801; (TS28, RNA in situ) PMID:16602821; 1 more
- Tst: (TS22, RNA in situ) PMID:14681479
- Ttc28: (TS23, RNA in situ) PMID:16602821; (TS28, RNA in situ) PMID:16602821
- Ttc3: (TS28, RNA in situ) PMID:10473140; (TS22, RNA in situ) PMID:14681479
- Ttr: (TS28, RNA in situ) PMID:16602821; (TS23, RNA in situ) PMID:16602821
- Ttyh1: (TS22, RNA in situ) PMID:14681479; (TS22, RNA in situ) PMID:17953485
- Tub: (TS24, RNA in situ) PMID:9700199
- Tuba1a: (TS28, RT-PCR) PMID:20466094
- Tuba8: (TS28, RT-PCR) PMID:20466094
- Tubb2a: (TS28, RT-PCR)
- Tubb2b: (TS28, RT-PCR) PMID:20466094
- Tubb3: (TS22, RT-PCR) PMID:22240590; (TS28, RT-PCR) PMID:20466094; 9 more
- Tubb4a: (TS22, RNA in situ) PMID:14681479; (TS28, RT-PCR)
- Tubb5: (TS28, RT-PCR)
- Tube1: (TS28, RNA in situ) PMID:16602821; (TS23, RNA in situ) PMID:16602821
- Tusc3: (TS22, RNA in situ) PMID:14681479
- Tut1: (TS27, RNA in situ) PMID:16033648
- Twf1: (TS22, RNA in situ) PMID:14681479; (TS28, RNA in situ) PMID:15226823
- Twist1: (TS23, RNA in situ) PMID:16602821; (TS28, RNA in situ) PMID:16602821
- Twsg1: (TS28, RT-PCR)
- Txnip: (TS22, RNA in situ) PMID:14681479
- Txnl1: (TS28, RNA in situ) PMID:16438969
- Txnrd1: (TS22, RNA in situ) PMID:14681479
- Txnrd2: (TS28, RT-PCR) PMID:14614146
- Tymp: (TS28, RNA in situ) PMID:16602821
- Tyms: (TS22, RNA in situ) PMID:14681479; (TS28, knock-in reporter) PMID:24194600
- Tyr: (TS28, RNA in situ) PMID:16602821; (TS23, RNA in situ) PMID:16602821
- U2af2: (TS27, RNA in situ) PMID:16033648
- U2surp: (TS27, RNA in situ) PMID:16033648
- Ube2e1: (TS22, RNA in situ) PMID:22783725; (TS24, RNA in situ) PMID:22783725
- Ube2g2: (TS22, RNA in situ) PMID:14681479
- Ube2h: (TS28, RT-PCR)
- Ube2j1: (TS28, knock-in reporter) PMID:24194600
- Ube2k: (TS22, RNA in situ) PMID:14681479
- Ube3a: (TS28, RNA in situ) PMID:16602821; (TS23, RNA in situ) PMID:16602821
- Ube3b: (TS22, RNA in situ) PMID:14681479
- Ube3c: (TS28, knock-in reporter) PMID:24194600; (TS22, RNA in situ) PMID:14681479
- Ube4b: (TS22, RNA in situ) PMID:14681479
- Ubn2: (TS28, RNA in situ) PMID:16602821
- Ubr4: (TS22, RNA in situ) PMID:14681479
- Uchl1: (TS28, RNA in situ) PMID:16602821; (TS28, RT-PCR); 2 more
- Uck2: (TS22, RNA in situ) PMID:14681479
- Ufd1: (TS28, immunohistochemistry) PMID:14614146; (TS28, RT-PCR) PMID:14614146
- Ugdh: (TS22, RNA in situ) PMID:14681479
- Ugt2b34 (UDP glucuronosyltransferase 2 family, polypeptide B34): (TS22, RNA in situ) PMID:14681479
- Ulk1: (TS28, RNA in situ) PMID:15226823; (TS28, RNA in situ) PMID:16602821
- Ulk2: (TS22, RNA in situ) PMID:14681479
- Ulk4: (TS28, western) PMID:24284070
- Umad1: (TS28, RNA in situ) PMID:16602821; (TS23, RNA in situ) PMID:16602821
- Unc13b: (TS28, RNA in situ) PMID:16602821; (TS23, RNA in situ) PMID:16602821
- Unc5c (unc-5 netrin receptor C): (TS23, RNA in situ) PMID:16602821; (TS28, RNA in situ) PMID:16602821; 1 more
- Unc5cl: (TS23, RNA in situ) PMID:16602821; (TS28, RNA in situ) PMID:16602821
- Uncx: (TS22, RNA in situ) PMID:32857879; (TS28, RNA in situ) PMID:16602821; 1 more
- Uqcr11: (TS22, RNA in situ) PMID:14681479
- Uqcrb: (TS22, RNA in situ) PMID:14681479
- Uqcrc1: (TS22, RNA in situ) PMID:14681479
- Uqcrc2: (TS22, RNA in situ) PMID:14681479
- Uqcrh: (TS22, RNA in situ) PMID:14681479
- Uqcrq: (TS22, RNA in situ) PMID:14681479; (TS28, RNA in situ) PMID:16901643
- Urod: (TS22, RNA in situ) PMID:14681479
- Uros: (TS22, RNA in situ) PMID:14681479
- Usf1: (TS27, RNA in situ) PMID:15618518
- Uso1: (TS28, RNA in situ) PMID:16602821; (TS23, RNA in situ) PMID:16602821
- Usp10: (TS28, RT-PCR)
- Usp14: (TS28, RNA in situ) PMID:16602821; (TS23, RNA in situ) PMID:16602821
- Usp16: (TS22, RNA in situ) PMID:14681479
- Usp27x: (TS28, RNA in situ) PMID:16602821; (TS23, RNA in situ) PMID:16602821
- Utp3: (TS28, RNA in situ) PMID:11404095; (TS25, RNA in situ) PMID:11404095; 1 more
- Utrn: (TS28, RT-PCR); (TS28, RNA in situ) PMID:7731967
- Uts2: (TS28, knock-in reporter) PMID:24194600
- Vamp2: (TS22, RNA in situ) PMID:14681479; (TS23, RNA in situ) PMID:16602821; 1 more
- Vangl1: (TS25, RNA in situ) PMID:16487141
- Vangl2: (TS25, RNA in situ) PMID:16487141
- Vasp: (TS28, western) PMID:10069337
- Vat1l: (TS28, RNA in situ) PMID:16602821; (TS23, RNA in situ) PMID:16602821
- Vav2 (vav guanine nucleotide exchange factor 2): (TS28, RT-PCR)
- Vcam1: (TS28, RNA in situ) PMID:16602821
- Vcan (versican): (TS28, RNA in situ) PMID:16602821; (TS21, immunohistochemistry) PMID:26385570
- Vcl: (TS28, RT-PCR)
- Vdac1 (voltage-dependent anion channel 1): (TS23, RNA in situ) PMID:16602821; (TS28, RNA in situ) PMID:16602821
- Vdac2: (TS22, RNA in situ) PMID:14681479
- Vegfa: (TS28, RT-PCR)
- Vegfb: (TS23, RNA in situ) PMID:16602821; (TS28, RNA in situ) PMID:16602821; 1 more
- Vezt: (TS28, RNA in situ) PMID:20188128
- Vil1: (TS28, RT-PCR)
- Vim: (TS22, RNA in situ) PMID:14681479
- Vip (vasoactive intestinal polypeptide): (TS28, RT-PCR)
- Vldlr: (TS22, RNA in situ) PMID:14681479
- Vps13a: (TS28, RNA in situ) PMID:16602821; (TS23, RNA in situ) PMID:16602821
- Vps26c: (TS22, RNA in situ) PMID:14681479
- Vps35: (TS28, RT-PCR)
- Vps39: (TS28, knock-in reporter) PMID:24194600
- Vps72: (TS23, RNA in situ) PMID:16602821; (TS28, RNA in situ) PMID:16602821; 1 more
- Vsnl1: (TS23, RNA in situ) PMID:16602821; (TS28, RNA in situ) PMID:16602821
- Vstm5: (TS28, RT-PCR) PMID:27683913
- Vsx2: (TS28, RNA in situ) PMID:16602821
- Wac: (TS28, western) PMID:37402055
- Wars1: (TS28, RNA in situ) PMID:16602821; (TS22, RNA in situ) PMID:14681479; 1 more
- Wars2: (TS22, RNA in situ) PMID:14681479
- Washc3: (TS28, RNA in situ) PMID:16602821; (TS23, RNA in situ) PMID:16602821
- Wdr11: (TS22, RNA in situ) PMID:20887964
- Wdr12: (TS23, RNA in situ) PMID:16602821; (TS28, RNA in situ) PMID:16602821
- Wdr13: (TS23, RNA in situ) PMID:16602821; (TS28, RNA in situ) PMID:16602821
- Wdr45: (TS28, western) PMID:34799629
- Wdr46: (TS28, RNA in situ) PMID:16602821
- Wfdc2: (TS23, RNA in situ) PMID:16602821; (TS28, RNA in situ) PMID:16602821
- Wif1: (TS22, RNA in situ) PMID:14681479; (TS22, RNA in situ) PMID:34321999; 1 more
- Wiz: (TS28, RT-PCR) PMID:9795207; (TS27, RNA in situ) PMID:9795207; 4 more
- Wnk1: (TS23, RNA in situ) PMID:16602821; (TS28, RNA in situ) PMID:16602821; 1 more
- Wnk2: (TS28, RNA in situ) PMID:21733846
- Wnt1: (TS28, RNA in situ) PMID:16602821; (TS23, RNA in situ) PMID:16602821; 1 more
- Wnt10a: (TS28, northern) PMID:8875992
- Wnt11: (TS28, RT-PCR)
- Wnt3: (TS28, RT-PCR)
- Wnt3a: (TS28, RNA in situ) PMID:16602821
- Wnt4: (TS22, RNA in situ) PMID:14681479
- Wnt5a (WNT family member 5A): (TS28, RT-PCR)
- Wnt5b: (TS28, RNA in situ) PMID:16602821; (TS28, RT-PCR); 1 more
- Wnt7a: (TS28, RNA in situ) PMID:16602821; (TS23, RNA in situ) PMID:16602821; 4 more
- Wnt7b: (TS22, RNA in situ) PMID:32857879; (TS22, RNA in situ) PMID:14681479; 1 more
- Wnt8a: (TS22, RNA in situ) PMID:14681479
- Wnt9b: (TS22, RNA in situ) PMID:14681479
- Wt1: (TS22, RNA in situ) PMID:14681479
- Xbp1: (TS28, RNA in situ) PMID:17890727
- Xcr1: (TS28, RNA in situ) PMID:16602821; (TS23, RNA in situ) PMID:16602821
- Xiap: (TS28, RT-PCR)
- Xlr3a: (TS27, RT-PCR) PMID:15908953; (TS28, RT-PCR) PMID:15908953
- Xlr3b: (TS28, RT-PCR) PMID:15908953; (TS27, RT-PCR) PMID:15908953
- Xlr4b: (TS27, RT-PCR) PMID:15908953
- Xlr4c: (TS27, RT-PCR) PMID:15908953
- Xpo1: (TS22, RNA in situ) PMID:14681479
- Xpo4: (TS28, RNA in situ) PMID:16602821
- Xrcc1 (X-ray repair complementing 1): (TS28, RT-PCR)
- Xrcc5: (TS26, immunohistochemistry) PMID:14576192
- Yars1: (TS22, RNA in situ) PMID:14681479
- Ywhae: (TS22, RNA in situ) PMID:14681479
- Ywhag: (TS28, RNA in situ) PMID:16602821; (TS22, RNA in situ) PMID:14681479
- Ywhah: (TS28, RNA in situ) PMID:16602821; (TS22, RNA in situ) PMID:14681479; 2 more
- Ywhaq: (TS28, RT-PCR)
- Ywhaz: (TS28, RT-PCR); (TS23, RNA in situ) PMID:16602821; 1 more
- Zbtb16: (TS22, RNA in situ) PMID:14681479
- Zbtb18: (TS23, RNA in situ) PMID:16602821; (TS27, RNA in situ) PMID:15618518; 1 more
- Zbtb20: (TS22, RNA in situ) PMID:14681479; (TS22, RNA in situ) PMID:17953485; 3 more
- Zbtb7b: (TS27, RNA in situ) PMID:15618518
- Zcchc10: (TS27, RNA in situ) PMID:16033648
- Zcchc12: (TS27, RNA in situ) PMID:16033648
- Zcchc13: (TS27, RNA in situ) PMID:16033648
- Zcchc17: (TS27, RNA in situ) PMID:16033648
- Zcchc18: (TS27, RNA in situ) PMID:16033648
- Zcchc4: (TS27, RNA in situ) PMID:16033648
- Zcchc7: (TS27, RNA in situ) PMID:16033648
- Zcrb1: (TS27, RNA in situ) PMID:16033648
- Zdbf2: (TS28, RT-PCR) PMID:24589776; (TS27, RT-PCR) PMID:24589776
- Zdhhc2: (TS25, RNA in situ) PMID:21862448
- Zdhhc8: (TS28, RT-PCR) PMID:14614146
- Zeb1: (TS23, RNA in situ) PMID:16602821; (TS28, RNA in situ) PMID:16602821
- Zeb2: (TS22, RNA in situ) PMID:14681479
- Zer1: (TS28, RNA in situ) PMID:16602821
- Zfand5: (TS22, RNA in situ) PMID:14681479
- Zfhx2: (TS28, RNA in situ) PMID:16257534
- Zfp207: (TS23, RNA in situ) PMID:16602821; (TS28, RNA in situ) PMID:16602821
- Zfp24 (zinc finger protein 24): (TS23, RNA in situ) PMID:18096443; (TS24, RNA in situ) PMID:18096443
- Zfp322a (zinc finger protein 322A): (TS23, RNA in situ) PMID:16602821; (TS28, RNA in situ) PMID:16602821
- Zfp354a: (TS28, RT-PCR)
- Zfp36: (TS28, RT-PCR)
- Zfp36l1: (TS28, RT-PCR)
- Zfp385a: (TS28, RNA in situ) PMID:16602821; (TS23, RNA in situ) PMID:16602821
- Zfp462 (zinc finger protein 462): (TS26, RNA in situ) PMID:17207666
- Zfp516: (TS22, RNA in situ) PMID:14681479
- Zfp521: (TS23, RNA in situ) PMID:16602821; (TS28, RNA in situ) PMID:16602821
- Zfp568: (TS23, RNA in situ) PMID:16602821; (TS28, RNA in situ) PMID:16602821
- Zfp638: (TS27, RNA in situ) PMID:16033648
- Zfp704: (TS23, RNA in situ) PMID:16602821; (TS28, RNA in situ) PMID:16602821
- Zfp758: (TS23, RNA in situ) PMID:16602821; (TS28, RNA in situ) PMID:16602821
- Zfp788: (TS22, RNA in situ) PMID:14681479
- Zfp862-ps: (TS27, RNA in situ) PMID:15618518
- Zfp945: (TS28, RNA in situ) PMID:16602821; (TS23, RNA in situ) PMID:16602821
- Zfp961: (TS23, RNA in situ) PMID:16602821; (TS28, RNA in situ) PMID:16602821
- Zfyve19: (TS23, RNA in situ) PMID:16602821; (TS28, RNA in situ) PMID:16602821
- Zhx3: (TS22, RNA in situ) PMID:14681479
- Zic1: (TS28, RT-PCR) PMID:14667578; (TS23, RNA in situ) PMID:16602821; 2 more
- Zic2: (TS28, immunohistochemistry) PMID:18755297; (TS28, RT-PCR)
- Zic3: (TS28, RNase protection) PMID:8557628
- Zic4: (TS23, RNA in situ) PMID:16602821; (TS27, RNA in situ) PMID:15618518; 2 more
- Zmym2: (TS23, RNA in situ) PMID:21194568
- Zmynd15: (TS23, RNA in situ) PMID:16602821; (TS28, RNA in situ) PMID:16602821
- Znrd2: (TS24, RNA in situ) PMID:10512749; (TS28, RNA in situ) PMID:10512749
- Zrsr2: (TS27, RNA in situ) PMID:16033648; (TS28, RT-PCR)
- Zrsr2-ps1: (TS27, RNA in situ) PMID:16033648
- Zscan22 (zinc finger and SCAN domain containing 22): (TS28, RNA in situ) PMID:16602821
- Zswim5: (TS22, RT-PCR) PMID:18799682
- Zwint: (TS23, RNA in situ) PMID:16602821; (TS28, RNA in situ) PMID:16602821
- Zyx: (TS27, RNA in situ) PMID:15618518

Further genes annotated to more specific terms (112):
- 4933409K07Rik (RIKEN cDNA 4933409K07 gene)
- Adgrg1 (adhesion G protein-coupled receptor G1)
- Alx3 (aristaless-like homeobox 3)
- Atp10a (ATPase, class V, type 10A)
- Atp8a2 (ATPase, aminophospholipid transporter-like, class I, type 8A, member 2)
- Bace2 (beta-site APP-cleaving enzyme 2)
- Cadps2 (Ca2+-dependent activator protein for secretion 2)
- Ccm2 (cerebral cavernous malformation 2)
- Cip2a (cell proliferation regulating inhibitor of protein phosphatase 2A)
- Cited1 (Cbp/p300-interacting transactivator with Glu/Asp-rich carboxy-terminal domain 1)
- Clcn3 (chloride channel, voltage-sensitive 3)
- Clic4 (chloride intracellular channel 4)
- Cntn5 (contactin 5)
- Cntnap5b (contactin associated protein-like 5B)
- Crb1 (crumbs family member 1, photoreceptor morphogenesis associated)
- Crybb2 (crystallin, beta B2)
- Cygb (cytoglobin)
- Dek (DEK proto-oncogene)
- Dkc1 (dyskeratosis congenita 1, dyskerin)
- Dlx6os1 (distal-less homeobox 6, opposite strand 1)
- E2f5 (E2F transcription factor 5)
- E2f7 (E2F transcription factor 7)
- Ern1 (endoplasmic reticulum to nucleus signalling 1)
- Eva1c (eva-1 homolog C)
- Fam3c (FAM3 metabolism regulating signaling molecule C)
- Fhl2 (four and a half LIM domains 2)
- Fmn2 (formin 2)
- Gfra4 (glial cell line derived neurotrophic factor family receptor alpha 4)
- Gpr12 (G-protein coupled receptor 12)
- Gpr155 (G protein-coupled receptor 155)
- H2-M3 (histocompatibility 2, M region locus 3)
- H2-Q1 (histocompatibility 2, Q region locus 1)
- H2-T22 (histocompatibility 2, T region locus 22)
- Hey2 (hairy/enhancer-of-split related with YRPW motif 2)
- Heyl (hairy/enhancer-of-split related with YRPW motif-like)
- Hrk (harakiri, BCL2 interacting protein (contains only BH3 domain))
- Id4 (inhibitor of DNA binding 4)
- Iglon5 (IgLON family member 5)
- Il1rapl2 (interleukin 1 receptor accessory protein-like 2)
- Insm1 (insulinoma-associated 1)
- Kat6b (K(lysine) acetyltransferase 6B)
- Kirrel1 (kirre like nephrin family adhesion molecule 1)
- Lgals1 (lectin, galactose binding, soluble 1)
- Limd1 (LIM domains containing 1)
- Lmo3 (LIM domain only 3)
- Lnx1 (ligand of numb-protein X 1)
- Lrrtm2 (leucine rich repeat transmembrane neuronal 2)
- Maco1 (macoilin 1)
- Mapk4 (mitogen-activated protein kinase 4)
- Mapt (microtubule-associated protein tau)
- Mbp (myelin basic protein)
- Mcm2 (minichromosome maintenance complex component 2)
- Mmd2 (monocyte to macrophage differentiation-associated 2)
- Mpp4 (membrane protein, palmitoylated 4 (MAGUK p55 subfamily member 4))
- Mybbp1a (MYB binding protein (P160) 1a)
- Mycbp (MYC binding protein)
- Nmb (neuromedin B)
- Npy (neuropeptide Y)
- Npy1r (neuropeptide Y receptor Y1)
- Nr2f1 (nuclear receptor subfamily 2, group F, member 1)
- Nrg1 (neuregulin 1)
- Nrg2 (neuregulin 2)
- Nrg3 (neuregulin 3)
- Or2b4 (olfactory receptor family 2 subfamily B member 4)
- Or2c1 (olfactory receptor family 2 subfamily C member 1)
- Or6a2 (olfactory receptor family 6 subfamily A member 2)
- Or8a1b (olfactory receptor family 8 subfamily A member 1B)
- Orc2 (origin recognition complex, subunit 2)
- Pcdh1 (protocadherin 1)
- Pcdha10 (protocadherin alpha 10)
- Pcdha11 (protocadherin alpha 11)
- Pcdha4 (protocadherin alpha 4)
- Pcdha5 (protocadherin alpha 5)
- Pcdha7 (protocadherin alpha 7)
- Pcdha9 (protocadherin alpha 9)
- Pcsk5 (proprotein convertase subtilisin/kexin type 5)
- Pdcd10 (programmed cell death 10)
- Pgbd5 (piggyBac transposable element derived 5)
- Phactr2 (phosphatase and actin regulator 2)
- Pip4k2c (phosphatidylinositol-5-phosphate 4-kinase, type II, gamma)
- Pip5k1b (phosphatidylinositol-4-phosphate 5-kinase, type 1 beta)
- Plagl2 (pleiomorphic adenoma gene-like 2)
- Plxna2 (plexin A2)
- Polr1c (polymerase (RNA) I polypeptide C)
- Prdm8 (PR domain containing 8)
- Prkaa1 (protein kinase, AMP-activated, alpha 1 catalytic subunit)
- Prss56 (serine protease 56)
- Ptgds (prostaglandin D2 synthase (brain))
- Ptprf (protein tyrosine phosphatase receptor type F)
- Rbl1 (RB transcriptional corepressor like 1)
- Rgma (repulsive guidance molecule family member A)
- Rnf7 (ring finger protein 7)
- Rtn4rl1 (reticulon 4 receptor-like 1)
- Rtn4rl2 (reticulon 4 receptor-like 2)
- Ryr2 (ryanodine receptor 2, cardiac)
- Sobp (sine oculis binding protein)
- Sox10 (SRY (sex determining region Y)-box 10)
- Sox13 (SRY (sex determining region Y)-box 13)
- Spry4 (sprouty RTK signaling antagonist 4)
- Srgap1 (SLIT-ROBO Rho GTPase activating protein 1)
- Stx12 (syntaxin 12)
- Tfap2b (transcription factor AP-2 beta)
- Tfap2c (transcription factor AP-2, gamma)
- Tfap2d (transcription factor AP-2, delta)
- Tfdp2 (transcription factor Dp 2)
- Unc5a (unc-5 netrin receptor A)
- Unc5b (unc-5 netrin receptor B)
- Unc5d (unc-5 netrin receptor D)
- Uqcc1 (ubiquinol-cytochrome c reductase complex assembly factor 1)
- Usp8 (ubiquitin specific peptidase 8)
- Vtn (vitronectin)
- Zfp410 (zinc finger protein 410)
